# STK11 (serine/threonine kinase 11)

Organism: Homo sapiens
Source: PTMsigDB
Category: kinase substrate sites from in vitro kinase-to-phosphosite screens

Substrates and sites (21):
- ANXA1 (annexin A1): T227
- BTF3 (basic transcription factor 3): T182
- CAT (catalase): S515; T511
- CCT4 (chaperonin containing TCP1 subunit 4): T201
- EEF1D (eukaryotic translation elongation factor 1 delta): S162
- EIF2S1 (eukaryotic translation initiation factor 2 subunit alpha): T281
- HNRNPD (heterogeneous nuclear ribonucleoprotein D): S190; T193
- HNRNPU (heterogeneous nuclear ribonucleoprotein U): T563; T513
- HNRNPUL1 (heterogeneous nuclear ribonucleoprotein U like 1): T393
- INF2 (inverted formin 2): S1194
- MAPK9 (mitogen-activated protein kinase 9): T183
- MYH9 (myosin heavy chain 9): T1313
- MYL6 (myosin light chain 6): T22
- NAP1L1 (nucleosome assembly protein 1 like 1): T62
- RPL29 (ribosomal protein L29): T155
- RPS2 (ribosomal protein S2): T285
- RPS6 (ribosomal protein S6): S6; T10
- RUVBL2 (RuvB like AAA ATPase 2): T5; T7
- STK11 (serine/threonine kinase 11): S31; S325; T32
- STRADA (STE20 related adaptor alpha): S46; S49; S52
- ZC3H15 (zinc finger CCCH-type containing 15): T345
